Organism: Candida tropicalis MYA-3404
Source: Gene Ontology annotations
Aspect: biological process
Evidence codes: IEA electronic annotation

Genes annotated directly (3):
- FRP1 (Frp1p): acts upstream of or within, IEA
- FRP2 (Frp2p): acts upstream of or within, IEA
- ZCF20 (Zcf20p): acts upstream of or within, IEA

GO term: heme import into cell
The directed movement of a heme from outside of a cell into a cell. This may occur via transport across the plasma membrane or via endocytosis.
Identifier: GO:0140420
Parent terms: is a heme transport; is a iron import into cell
